Compound: Trifluridine
Species: Homo sapiens
Database: DSigDB
Evidence: PubChem bioassay activity

Targets (11):
- APP (amyloid beta precursor protein)
- DRD3 (dopamine receptor D3)
- JAK2 (Janus kinase 2)
- MAP1LC3A (microtubule associated protein 1 light chain 3 alpha)
- MDM2 (MDM2 proto-oncogene)
- MDM4 (MDM4 regulator of p53)
- NCOA1 (nuclear receptor coactivator 1)
- NCOA3 (nuclear receptor coactivator 3)
- NFKB1 (nuclear factor kappa B subunit 1)
- RELA (RELA proto-oncogene, NF-kB subunit)
- TDP1 (tyrosyl-DNA phosphodiesterase 1): Potency 0.13 uM; Potency 0.1636 uM; Potency 0.1679 uM; Potency 0.335 uM
